GO term: adenylate cyclase-inhibiting opioid receptor signaling pathway
Species: Homo sapiens
Database: Gene Ontology annotations
Description: An adenylate cyclase-inhibiting G protein-coupled receptor signaling pathway initiated by an opioid binding to its receptor, and ending with the regulation of a downstream cellular process.
Identifier: GO:0031635
Synonyms: opioid receptor, adenylate cyclase inhibiting pathway
Parent terms: is a adenylate cyclase-inhibiting G protein-coupled receptor signaling pathway; is a G protein-coupled opioid receptor signaling pathway
Aspect: biological process
Evidence codes: IDA direct assay

Genes annotated directly (1):
- OPRK1 (opioid receptor kappa 1): involved in, IDA PMID:22437504
